# cyclic nucleotide metabolic process (GO:0009187)

Organism: Drosophila melanogaster
Source: FlyEnrichr library GO Biological Process GeneRIF Predicted zscore
Set type: genes predicted for the term from their co-expression with genes already linked to it

Genes (107):
2mit, 5-HT1A, 5-HT2B, Ace, Actbeta, Ae2, AGO1, Alk, aPKC, Appl, Atg1, bchs, brp, bun, CadN, Cadps, CaMKII, CASK, CHES-1-like, chn, cmpy, Cow, cpo, csw, Dap160,
DIP2, dlg1, dnc, Dop1R1, Dop1R2, Dys, EcR, eIF4EHP, Eip75B, Eip93F, elav, Eph, ewg, ey, fred, futsch, Galphao, Gfrl, Hcs, Hs3st-A, inaE, Itpr, jeb, jvl, lap,
Lar, Lgr1, Lrrk, Mef2, mei-P26, mGluR, Nep3, Nf1, Nlg2, Nlg3, norpA, Nrx-1, nSyb, nwk, Oamb, Octalpha2R, pan, par-1, Pcf11, Pde6, pHCl-1, Pka-C1, Pkn, Plc21C, pre-mod(mdg4)-AD,
pum, Pur-alpha, Rab3, Rbfox1, Rbp, rdgB, rg, RhoGAPp190, rut, Schip1, scrib, Sema1a, Shal, shi, Sik2, sNPF, spen, Sxl, Syt1, Syt4, Ten-a, ths, Tob, tow, toy,
unc-104, unc-13, wdb, Wdr62, wit, wnd, wrd
